Abnormal Midbrain Morphology (MP:0000897)
Mus musculus, Enrichr library KOMP2 Mouse Phenotypes 2022

Set type: genes associated with a phenotype
Resource: https://www.mousephenotype.org/

Genes (11):
Ambra1, Anapc15, Bbox1, Pygo2, Calu, Snx3, Scrib, Inpp5e, Laptm4b, Ranbp1, Cecr2
